Disease: hypomyelinating leukodystrophy 2
Species: Xenopus laevis
Database: Alliance of Genome Resources disease annotations
Description: A hypomyelinating leukodystrophy characterized by autosomal recessive inheritance of nystagmus, impaired motor development, ataxia, choreoathetotic movements, dysarthria, and progressive spasticity that has material basis in homozygous or compound heterozygous mutation in the GJC2 gene on chromosome 1q42.
Identifier: DOID:0060787
Synonyms: HLD2; Pelizaeus-Merzbacher-Like disease, 1; Pelizaeus-Merzbacher-like disease due to GJC2 mutation; PMLD1
Parent terms: is a autosomal recessive disease; is a hypomyelinating leukodystrophy
Evidence codes: IEA electronic annotation

Associated genes (2):
- gjc2.L (gap junction protein gamma 2 L homeolog): implicated via orthology, IEA based on GJC2 (Hsa)
- gjc2.S (gap junction protein gamma 2 S homeolog): implicated via orthology, IEA based on GJC2 (Hsa)
